Organism: Mus musculus
Source: Mouse Genome Informatics, Mammalian Phenotype annotations of single-gene genotypes

Genes whose perturbation gives this phenotype (5):
- Npr2 (natriuretic peptide receptor 2): Npr2<tm1Gar>/Npr2<tm1Gar> PMID:15572448
- Antxr1 (anthrax toxin receptor 1): Antxr1<tm1.2Bstc>/Antxr1<tm1.2Bstc> PMID:19622764
- Nfic (nuclear factor I/C): Nfic<tm1Rmg>/Nfic<tm1Rmg> PMID:12529411
- Lrp6 (low density lipoprotein receptor-related protein 6): Lrp6<Cd>/Lrp6<Cd>
- Foxn3 (forkhead box N3): Foxn3<Gt(XE749)Byg>/Foxn3<Gt(XE749)Byg> PMID:20691664

Phenotype: long upper incisors
increased length or overgrowth of the upper set of long teeth that are the most anterior and prominent in the jaw
Identifier: MP:0030083
Synonyms: increased maxillary incisor length; increased upper incisor length; long maxillary incisors; overgrown maxillary incisors; overgrown upper incisors
Parent terms: is a long incisors; is a abnormal upper incisor morphology
